# skin morphogenesis

Organism: Macaca mulatta
Source: Gene Ontology annotations
Aspect: biological process
Evidence codes: IBA biological aspect of ancestor; IEA electronic annotation; ISS sequence or structural similarity

The process in which the anatomical structures of the skin are generated and organized. The skin is the external membranous integument of an animal. In vertebrates the skin generally consists of two layers, an outer nonsensitive and nonvascular epidermis (cuticle or skarfskin) composed of cells which are constantly growing and multiplying in the deeper, and being thrown off in the superficial layers, as well as an inner, sensitive and vascular dermis (cutis, corium or true skin) composed mostly of connective tissue.

Genes annotated directly (1):
- CDSN (corneodesmosin): involved in, IBA; IEA; ISS

Genes annotated directly: involved in, IEA (7):
AHDC1, COL1A1, COL1A2, ERRFI1, ITGA6, ITGB4, PSEN1

Identifier: GO:0043589
Parent terms: is a animal organ morphogenesis; part of skin development
